# VSX2 (visual system homeobox 2)

Organism: Homo sapiens
Source: ChEA3 tissue library, upper GI
Content: genes co-expressed with the factor in samples of this tissue

Co-expressed genes (300):
AC078899.1, RP11-5P18.10, NUTM2F, ABHD17AP4, RP5-961K14.1, OR7C2, DUSP5P1, HOXD12, EGFR, PAX7, LHX3, SSTR5, PRR25, GEMIN8P4, DEFB126, FAM201B, AC018641.7, ANKRD63, NEK2P4, PPIAP9, HMX1, H2BW1, VN1R20P, SCD, KCNH4,
CTC-308K20.3, ALX4, C1QL4, HMGA1P8, SLC25A5P5, SUMF2, ALPP, IMPDH1P6, RP11-216L13.21, RP11-262H14.5, HTR6, RP3-323B6.1, HOXD11, GTF2IP5, KRT74, MTX1LP, CDC25B, NAP1L4P2, TLX1, PHKG1P2, PSPHP1, HOXC13, ALG1L6P, OR2J3, RPL9P29,
EMX1, SLC9A3P2, RP11-146E13.5, EN1, GOLGA8K, FOXM1, VAX2, WNT3A, SAR1AP1, HNRNPA1P59, PADI3, RP11-390G14.1, CRYBB2, MYBL2, ESPNL, RP11-989E6.13, HSPE1P3, NPBWR1, ATOH7, TEX19, RANP1, RP11-540B6.2, XRCC6P2, SRP9P1, TSSK6,
RPSAP76, INHA, TPX2, RP11-434D2.11, ALPG, TAS2R38, BTBD16, WNT8B, YWHAZP2, HOXC10, PLK1, NCAPD2, COL17A1, ULBP3, RP11-603B24.2, KRT9, FIBCD1, WNT7B, TIGD3, RP4-559A3.7, GJA3, ST13P12, CHCHD2, RP4-641G12.4, XRCC6,
HNRNPA1P28, TAS2R2, AC096582.9, ACTG1P24, RP11-761N21.2, GOT2, CCDC187, BNIP3P11, HDGF, COL6A4P1, RP11-565P22.6, PCNAP3, FASN, LAMA5, AC090945.1, SAPCD2, SSU72L5, POLD2P1, HNRNPA3P10, ANLN, EEF1A2, IRX2-DT, LMNB1, SLC25A6P5, ST13P13,
ZNF890P, CCT5, RP11-500M8.7, G6PD, FAM53A, CDH3, PSPH, RP11-293I14.2, POTEF, IQCJ-SCHIP1, AL021546.6, RP11-1223D19.5, KLK6, CTB-52I2.4, AHCY, VOPP1, KCNJ5-AS1, PDIA3, KRT18P28, ZNF280A, AJUBA, UGT1A6, EIF4H, PKM, CYP2F2P,
UGT1A2P, ST13P4, HOXC9, NUP210, MYOF, HNRNPA1P26, B4GALT5, RP11-108O10.8, DARS2, WNT10A, RP11-137J7.3, CDC42P3, ZNF572, ARTN, RP11-100G15.7, CTD-3074O7.11, MCM7, ARF3, PKDREJ, SETP14, SF3B3, CAPN1, KDM1A, RP4-738P11.4, CHCHD2P8,
RP11-458F8.1, SLC7A8, RP11-550F7.1, LAPTM4B, ZNF488, YBX1P2, LY6E, CSE1L, SSU72L2, ST13P3, CPA5, KRT82, MTSS2, EIF5A, XRCC6P5, RP11-819M15.2, OR9K1P, RPL7A, CEP55, UGT1A3, LPCAT1, RPS20P2, KLK14, ATP1B3P1, SLC3A2,
RP11-423F24.3, YBX1, KPNA2, EEF1A1P16, VSTM5, AARS1, IGFL1P1, ITGA6, MCM4, YWHAG, VAV2, KRT8P14, ANXA2P1, FSCN1, RANP6, TPI1P2, TMED10P2, RP11-571M6.15, ACTL8, LCN1P1, MMP14, RFWD3, HOXD13, USP17L4, GAPDHP65,
PPP1R26, PFN1, NECAB2, ISG15, DUX4L27, DHTKD1, EEF1E1P1, SLC25A5, PCNPP1, CS, CTD-2060C23.1, HOXD9, MSN, RBMXP2, NUP188, OXCT2, RP11-274B21.4, RANGAP1, RPN2, HNRNPA3P12, INHBC, ELF4, RCC2, RP5-878I13.2, TVP23C-CDRT4,
PRRC2B, RPL8, CTD-2033A16.2, TSSK5P, CYB5B, ITGB4, MCM2, BUB3P1, PRPS1P2, HNRNPA1P25, ATP1A1, FBXW11P1, RP11-598P20.3, MKI67, PRR23D1, SCRN1, HOXD10, RP11-622C24.1, GAPDHP38, MAGEB6, RP11-334A14.2, SCDP1, NKX1-2, RP11-61N20.3, ITIH6,
PRB3, EVX1, SLC1A3, PCNA, EFNA2, UBQLN4P1, EIF4A1P7, SPANXC, SHMT2, BST2, SUPT16H, SPANXA1, SPANXA2, GAPDHP25, GTF2IP4, SH2D2A, RP1-273G13.2, LGALS3BP, PRNP, DNMT3B, LL0XNC01-116E7.4, MT-CO1, POM121L4P, DAMA-236L13.20, FERMT1
